Gene set: Glycosyltransferase 2-like
Species: Homo sapiens
Database: Harmonizome dataset InterPro Predicted Protein Domain Annotations
Link: https://www.ebi.ac.uk/interpro/entry/IPR001173
Set type: protein domain
Association: protein-protein domain associations by sequence similarity to domain signatures
Measurement: association by computational motif search

Genes (25):
DPM1, B4GALNT1, POC1B-GALNT4, GALNTL6, B4GALNT2, GALNT15, ALG5, GALNT16, GALNT17, GALNT3, GALNTL5, GALNT5, GALNT13, GALNT8, GALNT18, GALNT7, GALNT6, GALNT1, QTGAL, GALNT12, GALNT11, GALNT10, GALNT9, GALNT14, GALNT2
